Organism: Canis lupus familiaris
Source: Gene Ontology annotations
Aspect: biological process
Evidence codes: IEA electronic annotation

Genes annotated directly (1):
- THAP4 (THAP domain containing 4): involved in, IEA

Further genes annotated to more specific terms (2):
- AQP1 (aquaporin 1)
- GUCY1B1 (guanylate cyclase 1 soluble subunit beta 1)

GO term: cellular response to reactive nitrogen species
Any process that results in a change in state or activity of a cell (in terms of movement, secretion, enzyme production, gene expression, etc.) as a result of a reactive nitrogen species stimulus.
Identifier: GO:1902170
Parent terms: is a cellular response to nitrogen compound
Child terms with annotated genes: cellular response to nitric oxide (2)
